regulation of autophagosome maturation
Danio rerio, Gene Ontology annotations

Any process that modulates the frequency, rate or extent of autophagosome maturation.

Identifier: GO:1901096
Synonyms: regulation of autophagic vacuole fusion; regulation of autophagosome fusion
Parent terms: is a regulation of macroautophagy; is a regulation of organelle organization; is a regulation of protein-containing complex disassembly
Regulates: regulates autophagosome maturation
Child terms with annotated genes: negative regulation of autophagosome maturation (4); positive regulation of autophagosome maturation (1)
Aspect: biological process
Evidence codes: IBA biological aspect of ancestor; IMP mutant phenotype

Genes annotated directly (2):
- fkbp4 (FKBP prolyl isomerase 4): acts upstream of or within, IMP PMID:39119047
- tbc1d25 (TBC1 domain family, member 25): involved in, IBA

Further genes annotated to more specific terms (5):
phf23a, phf23b, rubcn, smcr8b, tmem39a
